positive regulation of DNA repair
Arabidopsis thaliana, Gene Ontology annotations

Any process that activates or increases the frequency, rate or extent of DNA repair.

Identifier: GO:0045739
Synonyms: up regulation of DNA repair; up-regulation of DNA repair; upregulation of DNA repair
Parent terms: is a regulation of DNA repair; is a positive regulation of response to stimulus; is a positive regulation of DNA metabolic process
Regulates: positively regulates DNA repair
Aspect: biological process
Evidence codes: IBA biological aspect of ancestor; IEA electronic annotation; IMP mutant phenotype

Genes annotated directly (5):
- AT4G32960 (BRISC/BRCA1-A complex protein): involved in, IEA
- AT4G32970 (BRISC/BRCA1-A complex protein): involved in, IEA
- EYA (eyes absent-like protein): involved in, IBA
- HEB2 (condensin-2 complex subunit H2-like protein): involved in, IMP PMID:21917552
- INO80 (DNA helicase INO80-like protein): acts upstream of or within, IMP PMID:15525519
